GO term: gland development
Species: Gallus gallus
Database: Gene Ontology annotations
Description: The process whose specific outcome is the progression of a gland over time, from its formation to the mature structure. A gland is an organ specialised for secretion.
Identifier: GO:0048732
Parent terms: is a animal organ development
Child terms with annotated genes: liver development (20); salivary gland development (4); pituitary gland development (7); gland morphogenesis (5); adrenal gland development (6); thyroid gland development (4); exocrine pancreas development (2); lacrimal gland development (2); thymus development (9); parathyroid gland development (1); Harderian gland development (1)
Aspect: biological process
Evidence codes: IEA electronic annotation; ISS sequence or structural similarity

Genes annotated directly (4):
- LAMA1 (laminin subunit alpha 1): involved in, IEA
- ERBB4 (erb-b2 receptor tyrosine kinase 4): involved in, IEA
- LAMA5 (laminin subunit alpha 5): involved in, IEA
- TCF21 (transcription factor 21): involved in, ISS

Further genes annotated to more specific terms (54):
- STRA6 (stimulated by retinoic acid 6)
- HNF1B (HNF1 homeobox B)
- ATF2 (activating transcription factor 2)
- CCDC39 (coiled-coil domain containing 39)
- CDK5RAP3 (CDK5 regulatory subunit associated protein 3)
- COBL (cordon-bleu WH2 repeat protein)
- E2F8 (E2F transcription factor 8)
- PCK2 (phosphoenolpyruvate carboxykinase 2, mitochondrial)
- WNT11 (Wnt family member 11)
- FGF10 (fibroblast growth factor 10)
- PPP1R36 (protein phosphatase 1 regulatory subunit 36)
- SLC9A3R1 (SLC9A3 regulator 1)
- NKX2-5 (NK2 homeobox 5)
- PROX1 (prospero homeobox 1)
- SOX3 (SRY-box 3)
- P79775
- A0A8V0YYW8
- ALDOB (aldolase, fructose-bisphosphate B)
- GFER (growth factor, augmenter of liver regeneration)
- CCDC40 (coiled-coil domain containing 40)
- TUBB1 (tubulin beta 1 class VI)
- FADD (Fas associated via death domain)
- TGFB2 (transforming growth factor beta 2)
- WT1 (Wilms tumor 1)
- ZIC3 (Zic family member 3)
- PTF1A (pancreas specific transcription factor, 1a)
- DNAAF1 (dynein axonemal assembly factor 1)
- NPHP3 (nephrocystin 3)
- ALDH1A3 (aldehyde dehydrogenase 1 family member A3)
- HESX1 (HESX homeobox 1)
- TGFB3 (transforming growth factor beta 3)
- SHH (sonic hedgehog)
- E2F7 (E2F transcription factor 7)
- HES1 (hes family bHLH transcription factor 1)
- FOXN1 (forkhead box N1)
- WLS (wntless Wnt ligand secretion mediator)
- CEBPB (CCAAT/enhancer binding protein beta)
- MSN (moesin)
- EPHB3 (EPH receptor B3)
- A0A8V0YYM3
- DKK3 (dickkopf WNT signaling pathway inhibitor 3)
- PCK1 (phosphoenolpyruvate carboxykinase 1)
- IGSF3 (immunoglobulin superfamily member 3)
- NOTCH2 (notch 2)
- NR3C1 (nuclear receptor subfamily 3 group C member 1)
- PCSK9 (proprotein convertase subtilisin/kexin type 9)
- SALL1 (spalt like transcription factor 1)
- HAND2 (heart and neural crest derivatives expressed 2)
- HNF1A (HNF1 homeobox A)
- IL6 (interleukin 6)
- FOXE1 (forkhead box E1 (thyroid transcription factor 2))
- SIX3 (SIX homeobox 3)
- GCM2 (glial cells missing homolog 2)
- TG (thyroglobulin)
